Organism: Rattus norvegicus
Source: Rat Genome Database disease ontology annotations
Evidence codes: ISO sequence orthology

Genes annotated directly (4):
- C3 (complement C3): ISO PMID:3361150
- Cfb (complement factor B): ISO PMID:3361150
- Cxcl10 (C-X-C motif chemokine ligand 10): ISO PMID:14507644
- Cxcl9 (C-X-C motif chemokine ligand 9): ISO PMID:14507644

Disease: boutonneuse fever
A spotted fever that has material basis in Rickettsia conorii subsp conorii, which is transmitted by dog tick (Rhipicephalus sanguineus). The infection has symptom fever, has symptom eschar (usually single), has symptom regional adenopathy, has symptom maculopapular rash on extremities.
Identifier: DOID:14095
Synonyms: African tick typhus; Boutonneuse disease; Boutonneuse fevers; Kenyan tick typhus; Kenya tick typhus; Marseilles fever
Parent terms: is a spotted fever
